Organism: Saccharomyces cerevisiae
Source: YeastEnrichr library GO Biological Process 2018
Set type: genes annotated to a Gene Ontology biological process

Genes (27):
- CAX4 (dolichyldiphosphatase)
- CEM1 (fatty acid synthase CEM1)
- CRD1 (cardiolipin synthase)
- ELO3 (fatty acid elongase ELO3)
- ERG20 (bifunctional (2E,6E)-farnesyl diphosphate synthase/dimethylallyltranstransferase)
- ETR1 (enoyl-)
- GPT2 (bifunctional glycerol-3-phosphate/glycerone-phosphate O-acyltransferase GPT2)
- HFA1 (acetyl-CoA carboxylase HFA1)
- HMG1 (hydroxymethylglutaryl-CoA reductase (NADPH) HMG1)
- HMG2 (hydroxymethylglutaryl-CoA reductase (NADPH) HMG2)
- HTD2 (hydroxyacyl-thioester dehydratase HTD2)
- INO2 (Ino2p)
- INO4 (Ino4p)
- MLG1 (putative acyltransferase)
- MUM3 (Mum3p)
- OPI1 (transcriptional regulator OPI1)
- PAH1 (phosphatidate phosphatase PAH1)
- PDR16 (phosphatidylinositol transporter)
- PDR17 (phosphatidylinositol transporter)
- SCS2 (phosphatidylinositol-binding protein SCS2)
- SCS22 (phospholipid metabolism-regulating protein SCS22)
- SCS3 (fatty acyl-CoA diphosphatase)
- SCT1 (bifunctional glycerol-3-phosphate/glycerone-phosphate O-acyltransferase SCT1)
- TAZ1 (lysophosphatidylcholine acyltransferase)
- URA7 (CTP synthase URA7)
- URA8 (CTP synthase URA8)
- YFT2 (Yft2p)

Gene list: lipid biosynthetic process (GO:0008610)
